# snRNA modification

Organism: Arabidopsis thaliana
Source: Gene Ontology annotations
Aspect: biological process
Evidence codes: IBA biological aspect of ancestor

The covalent alteration of one or more nucleotides within snRNA, resulting in a change in the properties of the snRNA.

Genes annotated directly (1):
- AT5G51130 (S-adenosyl-L-methionine-dependent methyltransferases superfamily protein): involved in, IBA

Further genes annotated to more specific terms (3):
- AT5G08180 (Ribosomal protein L7Ae/L30e/S12e/Gadd45 family protein)
- NAP57 (homologue of NAP57)
- NOP10 (nucleolar RNA-binding Nop10p family protein)

Identifier: GO:0040031
Parent terms: is a RNA modification; is a snRNA processing
Child terms with annotated genes: snRNA pseudouridine synthesis (3)
